Organism: Mus musculus
Source: Alliance of Genome Resources disease annotations
Evidence codes: IEA electronic annotation

Associated genes (1):
- Bcorl1 (BCL6 co-repressor-like 1): implicated via orthology, IEA based on BCORL1 (Hsa)

Disease: Shukla-Vernon syndrome
A syndrome characterized by global developmental delay, variably impaired intellectual development, variable dysmorphic features, and behavioral abnormalities, including autism spectrum disorder and ADHD that has material basis in hemizygous mutation in the BCORL1 gene on chromosome Xq26.1.
Identifier: DOID:0111841
Synonyms: BCORL1-RELATED CONDITION; SHUVER
Parent terms: is a X-linked recessive disease; is a syndrome; is a Neurodevelopmental Disorders
